Organism: Homo sapiens
Source: Harmonizome dataset DGIdb Drug Targets 2026
Set type: drug
Association: protein-drug associations by data aggregation and curation
Measurement: association by data aggregation

Genes (10):
- SCN7A (sodium voltage-gated channel alpha subunit 7)
- SCN11A (sodium voltage-gated channel alpha subunit 11)
- SCN3A (sodium voltage-gated channel alpha subunit 3)
- SCN4A (sodium voltage-gated channel alpha subunit 4)
- SCN2A (sodium voltage-gated channel alpha subunit 2)
- SCN8A (sodium voltage-gated channel alpha subunit 8)
- SCN1A (sodium voltage-gated channel alpha subunit 1)
- SCN10A (sodium voltage-gated channel alpha subunit 10)
- SCN9A (sodium voltage-gated channel alpha subunit 9)
- SCN5A (sodium voltage-gated channel alpha subunit 5)

Set: INDECAINIDE HYDROCHLORIDE
Link: https://dgidb.org/results?searchType=drug&searchTerms=INDECAINIDE HYDROCHLORIDE
